Organism: Homo sapiens
Source: Enrichr library Rare Diseases GeneRIF ARCHS4 Predictions
Set type: genes associated with a disease
Resource: https://www.ncbi.nlm.nih.gov/gene/about-generif

Genes (200):
LAMA2, PRRC2B, SNX33, SNTA1, TEAD1, SLC20A2, ANKRD1, UBFD1, SPHKAP, PTP4A3, CTIF, WWC2, SLC25A4, PRKACA, ARHGAP35, SLC41A1, NOMO1, OBSCN, RP11-415I12.2, LIMS2, CHRM2, SPTBN1, ADGRA2, PDLIM5, CORO6,
LRP1, MYL3, ZBTB47, PDE4DIP, SMTN, LDB3, ATP2A2, HEG1, PPP1R12B, MYOM3, HHATL, SAMD4A, SYNPO, DVL3, CNOT12, SERPINH1, HSPB3, MYBPC3, SYNPO2L, MB, ANKRD52, ADCY6, SASH1, MYOM1, NDST1,
TRIP10, FERMT2, SCN5A, TCAP, LDHD, ITGA7, MYOM2, TTN, SH3PXD2A, JPH2, LAMC1, NCOR2, DLST, GTF3C1, PDGFRB, LMO7, RYR2, NFIC, FZD4, TMEM63B, NEBL, ARHGEF17, NKX2-5, FYCO1, SELENON,
HSPB6, DES, NFE2L1, ALPK2, TNNT2, JCAD, MYH7, KIF13A, GPC1, A2M, MFN2, PACSIN3, PALM2AKAP2, INPP5A, TBX5, LAMB1, RHOQ, ABL1, BCAR1, H6PD, HSPB8, UBR4, CLIC4, MYH6, DLC1,
PTPRM, MYL9, ADPRHL1, ARHGEF11, SORBS2, PLN, ADCY5, ATN1, MYL7, FITM1, DCAF6, COL18A1, TAOK2, SLC12A4, CKMT2, ATRN, TSPAN9, EPB41L2, HSPB7, MAP4, TOM1L2, NMRK2, NID2, SLC39A14, TNS2,
CDC42BPB, TNS1, SUPT6H, FHL2, ZC3H7B, CGNL1, SLC39A7, TNNC1, FABP3, MAST2, CASQ2, SMPX, SORBS1, PGM5, ALPK3, TECRL, CTNND1, FHOD3, HDLBP, RBM24, KIF1C, KLHL31, STYXL2, MYL4, CMYA5,
OGDH, PXDC1, MYO1C, HRC, AC013461.1, CTNNA3, UNC45B, CACNA1C, TPM2, OBSL1, PTPN21, MYOCD, SVIL, XIRP1, POPDC2, MYZAP, PALLD, TJP1, KANK2, EFEMP2, TRIO, EPAS1, LMOD2, ZCCHC24, CLIC5,
DAG1, TANC1, CSRP3, NPY6RP, SMYD1, MEGF8, SPEG, HUWE1, MYOZ2, PKP2, SKI, SRL, ANO6, MMP15, RRBP1, MYO18B, DAB2IP, LAMB2, MYO18A, MPRIP, NID1, ACTN2, USP13, PPP1R3C, FKBP10

Gene list: Ventricular septal defects
